regulation of protein kinase activity (GO:0045859)
Caenorhabditis elegans, WormEnrichr library Coexpression Predicted GO Biological Process 2018

Set type: genes predicted for the term from their co-expression with genes already linked to it

Genes (174):
ama-1 ani-1 apc-1 apc-17 apr-1 arid-1 aspm-1 athp-2 atl-1 atm-1 C01F1.6 cam-1 cbp-1 ccar-1 cdh-4 cdk-12 ced-3 cin-4 clk-2 cls-2 cmtr-1 coh-1 cpg-1 daf-2 dcap-2
ddl-2 depd-5 dhhc-8 dna-2 dog-1 dpy-28 eel-1 efa-6 efl-2 egl-27 emb-5 F26F2.7 fcho-1 fzr-1 gcn-2 gex-3 gla-3 gld-4 glo-2 glp-1 gon-4 hcp-1 hcp-4 hecd-1 him-1
him-6 hmp-1 hmp-2 hrde-1 icp-1 ints-1 ints-2 isw-1 itsn-1 K12D12.5 kin-18 kin-4 klp-18 klp-19 lat-1 lem-2 lem-4 let-363 let-502 let-526 let-711 let-765 let-99 lex-1 lin-13
lin-36 lin-38 lin-5 M04F3.5 mcd-1 mdt-17 mel-11 mel-28 mep-1 met-2 mrck-1 mrp-4 mtm-3 nhl-2 nmy-2 nos-1 npp-10 npp-14 npp-15 npp-21 npp-3 npp-6 npp-7 npp-8 npp-9
nurf-1 orc-1 par-3 par-4 pcf-11 pfs-2 phf-10 phkb-1 plx-1 pold-1 pole-1 pqe-1 prg-1 prp-8 rga-4 rgr-1 rin-1 rme-2 rod-1 rrf-3 rtel-1 sam-10 sax-2 sax-7 scc-1
scc-2 scc-3 sdc-3 sel-5 sep-1 set-16 set-9 sftb-1 sin-3 sinh-1 smc-4 smgl-2 snf-6 snrp-200 soap-1 spd-1 spd-5 spr-5 src-1 srgp-1 ssl-1 sur-2 taf-1 taf-6.2 tbc-9
tbcd-1 tbck-1 ten-1 tim-1 tol-1 top-2 tra-2 trr-1 uba-2 ubq-1 ubr-5 unc-26 unc-34 unc-40 unc-71 vab-1 vps-11 vps-15 vps-50 wnk-1 wrn-1 wve-1 Y57A10A.31 zyg-9
